PD226170
Homo sapiens, Probes & Drugs

Targets (4):
- MAPK1 (mitogen-activated protein kinase 1): biochemical pActivity 4.4
- FTL (ferritin light chain): biochemical pActivity 4.8
- RORC (RAR related orphan receptor C): biochemical pActivity 4.6
- L3MBTL1 (L3MBTL histone methyl-lysine binding protein 1): biochemical pActivity 4.65
